GO term: peptide transmembrane transporter activity
Species: Rattus norvegicus
Database: Gene Ontology annotations
Description: Enables the transfer of a peptide from one side of a membrane to the other.
Identifier: GO:1904680
Parent terms: is a transmembrane transporter activity
Child terms with annotated genes: peptide:proton symporter activity (3); ABC-type peptide transporter activity (3)
Aspect: molecular function
Evidence codes: IEA electronic annotation; ISO sequence orthology

Genes annotated directly (2):
- Tap1 (transporter 1, ATP binding cassette subfamily B member): enables, IEA; ISO
- Tap2 (transporter 2, ATP binding cassette subfamily B member): enables, IEA; ISO

Further genes annotated to more specific terms (4):
Abcb9, Slc15a1, Slc15a2, Slc15a4
